# GOBP_POSITIVE_REGULATION_OF_CYTOKINE_PRODUCTION_INVOLVED_IN_IMMUNE_RESPONSE

Organism: Homo sapiens
Source: MSigDB 2026.2.Hs, GO biological process

positive regulation of cytokine production involved in immune response

Members (69):
- ARID5A (AT-rich interaction domain 5A)
- B2M (beta-2-microglobulin)
- BCL10 (BCL10 immune signaling adaptor)
- CD160 (CD160 molecule)
- CD226 (CD226 molecule)
- CD55 (CD55 molecule (Cromer blood group))
- CD7 (CD7 molecule)
- CD74 (CD74 molecule)
- CD81 (CD81 molecule)
- CLEC7A (C-type lectin domain containing 7A)
- CLNK (cytokine dependent hematopoietic cell linker)
- DDX1 (DEAD-box helicase 1)
- DDX21 (DExD-box helicase 21)
- DEFB131A (defensin beta 131A)
- DENND1B (DENN domain containing 1B)
- DHX36 (DEAH-box helicase 36)
- F2RL1 (F2R like trypsin receptor 1)
- FFAR2 (free fatty acid receptor 2)
- FFAR3 (free fatty acid receptor 3)
- FZD5 (frizzled class receptor 5)
- HK1 (hexokinase 1)
- HLA-A (major histocompatibility complex, class I, A)
- HLA-E (major histocompatibility complex, class I, E)
- HLA-F (major histocompatibility complex, class I, F)
- HLA-G (major histocompatibility complex, class I, G)
- HTR2A (5-hydroxytryptamine receptor 2A)
- IL18 (interleukin 18)
- IL18R1 (interleukin 18 receptor 1)
- IL1B (interleukin 1 beta)
- IL1R1 (interleukin 1 receptor type 1)
- IL4 (interleukin 4)
- IL6 (interleukin 6)
- INAVA (innate immunity activator)
- IRF5 (interferon regulatory factor 5)
- KIR2DL4 (killer cell immunoglobulin like receptor, two Ig domains and long cytoplasmic tail 4)
- KIT (KIT proto-oncogene, receptor tyrosine kinase)
- LACC1 (laccase domain multifunctional purine nucleosidase 1)
- LAPTM5 (lysosomal protein transmembrane 5)
- LILRB1 (leukocyte immunoglobulin like receptor B1)
- MALT1 (MALT1 paracaspase)
- MAP3K7 (mitogen-activated protein kinase kinase kinase 7)
- MAVS (mitochondrial antiviral signaling protein)
- MIF (macrophage migration inhibitory factor)
- NLRP3 (NLR family pyrin domain containing 3)
- NMU (neuromedin U)
- NOD2 (nucleotide binding oligomerization domain containing 2)
- NR4A3 (nuclear receptor subfamily 4 group A member 3)
- PLCG2 (phospholipase C gamma 2)
- PRKCZ (protein kinase C zeta)
- RAET1G (retinoic acid early transcript 1G)
- RIGI (RNA sensor RIG-I)
- RSAD2 (radical S-adenosyl methionine domain containing 2)
- RTN4 (reticulon 4)
- SCIMP (SLP adaptor and CSK interacting membrane protein)
- SECTM1 (secreted and transmembrane 1)
- SEMA7A (semaphorin 7A (JohnMiltonHagen blood group))
- SIRT1 (sirtuin 1)
- SLAMF1 (signaling lymphocytic activation molecule family member 1)
- SLC7A5 (solute carrier family 7 member 5)
- SPHK2 (sphingosine kinase 2)
- TBX21 (T-box transcription factor 21)
- TICAM1 (TIR domain containing adaptor molecule 1)
- TNFRSF14 (TNF receptor superfamily member 14)
- TNFSF4 (TNF superfamily member 4)
- TRAF2 (TNF receptor associated factor 2)
- TRAF6 (TNF receptor associated factor 6)
- TRIM6 (tripartite motif containing 6)
- WNT5A (Wnt family member 5A)
- XCL1 (X-C motif chemokine ligand 1)

Exact source: GO:0002720
